Organism: Homo sapiens
Source: miEAA, NPInter precursor

microRNAs (5):
hsa-mir-98, hsa-mir-30c-1, hsa-mir-421, hsa-mir-411, hsa-mir-122

microRNA set: NONHSAG027469
